Organism: Homo sapiens
Source: DSigDB
Evidence: text mining of abstracts

Genes named with it (6):
- FBN1 (fibrillin 1): PMID 24924745, 24118477, 22227372, 22328207, 22901741, 23082227
- PM20D1 (peptidase M20 domain containing 1): PMID 22173106, 22575620, 24813853, 20800523, 21281797, 24924744
- WDTC1 (WD and tetratricopeptide repeats 1): PMID 20047908, 23082227, 23867361, 23700444, 20230056, 24558036
- ATP8A2 (ATPase phospholipid transporting 8A2): PMID 23107800, 20187643, 20047908, 21726468, 23082227, 21482211
- SIRT5 (sirtuin 5): PMID 24076663, 20097174, 22076378, 24703693, 24703693
- NAGS (N-acetylglutamate synthase): PMID 22594780, 21941437, 21540182, 22383952, 21681857

Compound: CARBAMYL PHOSPHATE
